microRNA set: dorsal/ventral neural tube patterning (GO:0021904)
Species: Mus musculus
Database: miEAA, GO Annotations indirect mature

microRNAs (54):
mmu-miR-126a-5p, mmu-miR-466l-5p, mmu-miR-3090-3p, mmu-miR-10a-5p, mmu-miR-190a-5p, mmu-miR-410-3p, mmu-miR-292a-5p, mmu-miR-17-5p, mmu-miR-139-5p, mmu-miR-466d-5p, mmu-miR-1a-3p, mmu-miR-34a-5p, mmu-miR-344e-3p, mmu-miR-16-5p, mmu-miR-210-3p, mmu-miR-15a-5p, mmu-miR-466m-5p, mmu-miR-1912-3p, mmu-miR-290a-5p, mmu-miR-326-3p, mmu-miR-669o-3p, mmu-miR-125b-5p, mmu-miR-9-5p, mmu-miR-10b-5p, mmu-miR-181d-5p,
mmu-miR-669m-5p, mmu-miR-504-5p, mmu-miR-377-3p, mmu-miR-466h-5p, mmu-miR-425-5p, mmu-miR-26a-5p, mmu-miR-344d-3p, mmu-miR-181a-5p, mmu-miR-124-3p, mmu-miR-223-3p, mmu-miR-1955-5p, mmu-miR-106b-5p, mmu-miR-181c-5p, mmu-miR-20a-5p, mmu-miR-466i-5p, mmu-miR-486a-5p, mmu-miR-27a-3p, mmu-miR-669a-3p, mmu-miR-466n-5p, mmu-miR-181b-5p, mmu-miR-669a-3-3p, mmu-miR-5135, mmu-miR-758-3p, mmu-miR-206-3p, mmu-miR-3065-5p,
mmu-miR-339-5p, mmu-miR-466k, mmu-miR-466j, mmu-miR-324-5p
